Organism: Caenorhabditis elegans
Source: TargetScan Worm 6.2
Method: predicted from conserved seed matches in 3' UTRs; 8mer sites are usually the strongest, then 7mer-m8 and 7mer-A1

Predicted targets with a conserved site (36):
ace-3, adss-1, B0334.13, C08G9.1, C17G1.5, ccch-1, crh-2, dur-1, ensh-1, F43G6.4, F53A10.2, fasciclin, fbn-1, gei-1, gei-13, Glutaredoxin, grd-1, hlh-30, hrpa-2, jun-1, let-502, lin-14, lin-28, mdt-15, nhr-34,
nud-2, osm-7, ptr-21, ptr-25, scd-1, spp-31, T02E9.5, unc-103, Y43F4A.4, zig-10, ztf-27

microRNA family (representative): cel-lin-4
